# retinitis pigmentosa 1

Organism: Mus musculus
Source: Rat Genome Database disease ontology annotations
Evidence codes: IAGP association of genotype and phenotype; ISO sequence orthology

A retinitis pigmentosa that has material basis in mutation in the RP1 gene on chromosome 8q12.

Genes annotated directly (2):
- Rp1 (retinitis pigmentosa 1 (human)): IAGP from MouseDO; ISO from CTD; ISO from OMIM; 1 more
- Abca4 (ATP-binding cassette, sub-family A member 4): ISO from ClinVar PMID:17325179

Identifier: DOID:0110390
Synonyms: RP1; RP1-RELATED CONDITION; RP1-RELATED DISORDERS; RP1-RELATED RECESSIVE RETINOPATHY; RP1-RELATED RETINAL DYSTROPHY
Parent terms: is a autosomal dominant disease; is a autosomal recessive disease; is a retinitis pigmentosa
